# Gouty nephropathy familial

Organism: Homo sapiens
Source: Enrichr library Rare Diseases AutoRIF Gene Lists
Set type: genes associated with a disease
Resource: https://amp.pharm.mssm.edu/geneshot/

Genes (20):
ENDOU, NLRP3, APRT, MUC1, IL1B, IRAK2, SLC22A12, NFKBIA, UMOD, OAT, MBP, REN, PAH, PKD2, HPRT1, RELA, SLC8A1, IRAK1, ANKH, PKHD1
